Pathway: methylglyoxal degradation II
Species: Mus musculus
Database: MouseCyc, ConsensusPathDB

Genes (1):
Ldhd
